Transcription factor: NR1I2 (nuclear receptor subfamily 1 group I member 2)
Species: Homo sapiens
Database: ChEA3 tissue library, cervix
Content: genes co-expressed with the factor in samples of this tissue

Co-expressed genes (300):
MTND5P16 XTBD1P1 GOLGA8F SALL4P1 MT-ND4 AC009065.1 RPLP2P1 H2BP6 RSL24D1P2 EEF1E1-BLOC1S5 RHOT1P3 CTD-2269E23.2 OR7G2 CTB-14A14.1 ANHX AF238380.8 RP11-509P12.1 MSANTD2P1 SRIP3 CACNG3 POU5F1P2 DUX4L31 RP11-670N15.2 DAQB-143M3.10 CCNHP1
FRMD8P1 RP11-550C4.4 AC130464.1 VN1R70P CTC-320C6.1 IMPDH1P10 L34079.2 MAGEB18 SAGE3P CTD-2011G17.1 ACTRT1 RP4-614C10.5 ABCC11 ACTRT2 RP11-277I20.3 MRGPRX1 CCDC116 LEFTY1 RWDD4P2 BMP6P1 MLECP1 MTATP6P23 MTND1P35 REXO1L3P RP1-73A14.2
RP11-163O19.11 RP11-403N16.5 RP5-945F2.1 TAAR2 AC106901.1 RP11-265D19.7 FMO8P XXYAC-YR12DB5.1 OR6C2 ARAFP2 CNN2P3 LCN8 XXYAC-YM21GA2.1 LAPTM4BP2 RP11-1148O4.1 TUBB8P5 RP11-321E2.5 OR1L1 CTD-2410N18.5 RP11-362I1.2 RP11-307N16.7 RP11-618P17.4 FAUP2 GAPDHP57 RP1-179P9.3
FAM166AP1 RP11-15D14.1 RP11-64C12.7 AC138647.1 CTB-179I1.2 AC009299.5 HSPD1P14 CCDC169-SOHLH2 FLYWCH1P1 OR13A1 RBMXL2 RP4-604G5.3 OR56B3P RP11-435P24.2 RP11-12D5.5 SLC25A1P3 CTC-523E23.10 LCE1B RPL35AP21 RP11-510I6.2 IGHV3-42 MROH4P NPVF CTD-2587H24.4 MTND2P17
AC068137.13 RP11-701B6.1 RP11-308N19.5 PEBP4 FAM166AP3 CYP11B2 CTD-2132H18.5 OTX1 NAP1L1P2 BCL9 ATN1 SDHDP2 RP11-438O11.1 HNF4GP1 CROCCP1 AP000275.64 PDCD5P2 LTBR MSMP RPL31P15 MKRN4P RP1-4G17.5 FATE1 SPO11 AC004069.1
WIZP1 SBF1P1 GALR3 RP11-540D14.8 RP11-550I15.1 DENND10P1 RP11-425L10.1 RP11-169D4.4 TECTB RSU1P1 URGCP-MRPS24 HDGFL1 NT5CP1 RP11-18M17.1 RP11-352E6.2 RP11-271K11.1 TAS2R41 KLK3 MYOZ1 YBX3P1 TFAP2A GOLGA8G MDC1 CCDC166 AHSP
ACTR3P3 NDUFA3P6 RP11-831H9.11 TMX2-CTNND1 CTC-554D6.1 USP2 BAZ2A RP11-216L13.17 MMP15 ZNF609 RP11-184C23.1 RP6-186E3.1 LA16C-306E5.1 TSSK3 SAP25 GRIN2D HSPD1P8 MEF2B RP11-160H12.3 RP11-174O3.1 PRTN3 BCL2L12P1 RP11-768G7.1 ZNF385A TMIGD1
ALG3 BARX1 CTD-2666L21.3 AMHR2 CFL1P5 PPP1R14D AC003006.7 RTP1 CTC-435M10.3 RP11-571M6.15 AP002414.1 CDCP2 ZDHHC11B RP11-317N8.4 CRTC2 CTD-3214H19.16 FAM151A GOLGA8UP RP11-777J24.1 CYP2F2P RPL24P7 DNM1P31 PDE6G PTTG2 GOLGA6B
RP11-433P17.1 SNX19P3 AC006011.4 TM4SF4 NLGN3 DNAAF3 USP42 AC092642.1 RPS16P9 CAMSAP3 AP000705.6 CTB-162E12.1 RP1-169K13.3 ALDOAP1 BPIFA2 ANO8 RP11-159J3.1 RP11-529A4.4 CHERP GORASP1 SRRM2 FAAHP1 EGLN1P1 BPIFB4 GIP
POLD2P1 ZDHHC11 UBAP2L GOLGA2P1 CTD-2192J16.24 OTOF TJAP1 KRT28 RP13-977J11.5 LHX3 UBE2O ASS1P4 TRIM3 PIP5K1P2 QRICH1 RTN4RL2 CMTM1 SPIRE2 RNF148 RP11-80H5.5 RP11-474G23.1 ATXN2L FAM171A2 TUBBP10 BFSP2
NKX2-8 FCHO1 CARM1 CLDN15 TBC1D3H SYNPO HMG20B ADCY10 MT-ND4L DGAT2L6 SYT7 ESPNP PHF21A ZC3H18 NHLH1 RPL18AP3 AC068134.10 AC110754.3 UNC5A TRABD2A FMR1NB RNF44 MYO1A MGAT5B LPAR2
RP11-192C21.1 EIF3KP2 TGFBRAP1 NOC2LP1 CLK2 BGLAP HEY2 TRIM6-TRIM34 RPAP1 LDB1 MINAR1 COX6A1P2 CYCSP6 PPAN-P2RY11 RPL23AP57 PPIAP22 SEMA3F C1QL4 DOK4 CHAD RBMX2P1 CNN2P9 IGSF8 SMARCC2 MT-ND6
